# PMC10290283-biol-2022-0622-sm3.pdf-91-HEY2 HEY2

Organism: Homo sapiens
Source: Enrichr library Rummagene transcription factors
Set type: gene sets mined from supplementary tables of open-access papers
Resource: https://rummagene.com/

Genes (43):
AGBL2, ANKRD17, ARFGAP3, C2CD4A, CAPN2, CIART, DNAH12, ENPP6, EPHA8, ERCC1, EVPL, EXTL3, FIS1, FSTL3, GALNT6, GPLD1, HMGCL, IER3IP1, KLHL28, LRTM1, LTB, MRM2, NCOA6, NELFE, NFATC1,
NSUN7, PI16, PPP1R14C, PTPN13, R3HDM4, RAB23, SIGLEC10, SIGLEC11, SIGLEC16, SLC16A12, SNRK, SOCS4, STK32C, TAF13, TMEM129, TMEM63A, VMA22, YPEL1

Study: PMC10290283
